Set: CDC42BPB
Species: Homo sapiens
Database: Harmonizome dataset Pathway Commons Protein-Protein Interactions
Description: CDC42 binding protein kinase beta (DMPK-like). This gene encodes a member of the serine/threonine protein kinase family. The encoded protein contains a Cdc42/Rac-binding p21 binding domain resembling that of PAK kinase. The kinase domain of this protein is most closely related to that of myotonic dystrophy kinase-related ROK. Studies of the similar gene in rat suggested that this kinase may act as a downstream effector of Cdc42 in cytoskeletal reorganization. [provided by RefSeq, Jul 2008] (NCBI Entrez Gene Database, 9578)
Link: http://www.ncbi.nlm.nih.gov/gene/9578
Set type: interacting protein
Association: protein-protein associations from low-throughput or high-throughput protein-protein interaction data
Measurement: association by data aggregation

Genes (798):
IQGAP1, DGKK, PSEN1, CAB39, EHD4, NUP50, RRAS, PFKL, RPL3, AKT1S1, RAB5A, SH3GL2, ITGB1, HLA-C, MYO7B, CHMP6, TM9SF1, ITGA3, PIK3C2B, EXOC3, PMF1, RAB33B, SNX15, RPS6KA1, MARCKSL1,
ASPSCR1, IPCEF1, DCTN2, SEPTIN8, KPNB1, IST1, CHMP5, EXOC1, IPO7, DYNLL1, NCSTN, AP1G1, CHEK1, HCFC1, ARF5, AP1S1, SRP14, PLA2G4B, SNAP23, PFKP, HSPA1B, STAT5B, AP2A2, DCD, AP3M1,
CALM1, CANX, VPS25, ADD1, TTC19, PLS1, GNAS, BCAP31, MYL6, HOOK2, RABEP1, DST, CPNE1, RHOT1, CSNK1A1, CDK11A, PHLDA2, ANXA2, RABL3, GBF1, YIF1A, GAPVD1, TUBGCP2, SMAD2, BAIAP2,
SFT2D3, GOLT1B, ERLIN1, SMC1A, SFT2D2, PGAM5, SNX13, PCYOX1, DYNC1LI1, RIC8A, SNF8, LAMTOR3, LIMS1, PPP2CA, PDCD6, GM2A, STOML2, STEAP3, EPS8, ATP6V1B2, ZW10, RAB10, TBC1D9B, JAK1, RPL35,
MOB1B, SEC31A, PLEKHA1, NEDD1, FLNA, VPS18, WASHC2C, ERGIC1, CLTA, GBE1, LIN7C, SNX5, VPS4B, TRRAP, EIF2B1, NRAS, NACA, CSK, MAP1S, ACAP2, PICK1, SH2D3A, PHB2, UBC, SH3GLB1,
BLOC1S6, KNTC1, TAOK1, CDC42BPA, WLS, TRAPPC4, EIF2B5, GET4, KLC1, MCM2, ADRM1, NRF1, SP1, CTSA, MARCKS, VPS28, RIN1, SWAP70, PLIN3, PPP1R7, NSF, BRIX1, RPS6KA4, ADAM10, ARL6IP1,
STARD10, CDC42BPG, STAMBPL1, VPS33B, GOLGA7, SMC2, PTGFRN, ZFPL1, STX5, GTPBP1, SPC25, MVB12A, GAA, ARL15, ACTN1, TAP2, TRAPPC5, SPTAN1, AP2A1, MYO18A, IQGAP3, RDX, ACTR1A, SAR1A, STK38,
TRIM28, SYNE2, TELO2, SCAMP4, ATP6V1E1, SAMHD1, LRCH4, RSU1, ARL8B, RAB13, MAP2K4, UCHL3, PLEKHF2, MYH9, SNX17, LRBA, PRKDC, MAPKAPK3, AP1M2, RUFY1, TPX2, STX16, MAPK13, NRBP1, EPS8L3,
CTNND1, PDZD8, VPS16, AHNAK, VAPB, TXLNA, BCAP29, DIDO1, DGKQ, GBA1, VPS4A, BZW1, SERPINH1, ULK3, ERBB3, EXPH5, RAB8A, PCTP, PDCD4, TFRC, ARL2, RAB21, SACM1L, CHD4, EHD1,
LSG1, RAB7A, ARPC3, RAB20, RIMS1, LANCL1, AP2M1, CDK1, CHD3, PLEK2, HAX1, DTNBP1, RALA, PIK3R4, STAT5A, UNC93B1, GOPC, CNN2, SNAPIN, SLC30A9, BET1, FRMPD3, WASHC2A, MYOF, PKN2,
MAPKAPK2, CLDN3, CACYBP, TP53BP2, ARL5A, ZWILCH, FGD4, FGD3, COPG1, SNX1, ILK, ATR, SPTBN1, PTK2B, ARCN1, SCAMP2, SEL1L, FEN1, RPS6KA3, VAMP7, PDS5B, MAPK8, VPS36, COPB2, PFKM,
RASL11A, CHMP2A, LAMP2, COPB1, LDHA, MYH14, NSMCE3, EIF2B3, PTK2, COMMD3, TNK1, ANXA11, CST4, ANXA6, TAGLN2, MTOR, PDCD6IP, GRIPAP1, VRK1, PLEKHA5, PSAP, CENPV, MAP4, LRRC57, CHMP1A,
BLOC1S5, OSBPL10, PLEKHG3, SLK, SEC61G, SMAD4, BAZ1A, NEK6, ARAF, SNX8, OSBPL3, PLEKHA2, ANAPC7, MYO6, MAGED2, VPS33A, SCFD1, SEPTIN2, AGK, ABR, PPP2R2A, PPP5C, ITPK1, HIP1R, TGFBRAP1,
RMND1, ANXA9, GIGYF2, RACK1, ARHGAP35, VPS29, TRAPPC3, RAPGEF4, CIB1, ARFGEF1, CASK, HTT, RHOA, EXOC5, ARHGEF26, SEPTIN14, RPS6KA5, ANXA3, RAB3GAP1, SARNP, CHMP1B, SEC23A, SNPH, HAUS3, ARHGEF1,
PPM1A, EZR, XPOT, PTPN1, APPL2, MARK2, SMC3, SEC61B, STARD5, NUDC, AIDA, SYNJ2BP, KIFC1, OXSR1, OSBPL8, LURAP1, DUSP3, PRKAA1, SNX3, ARHGAP18, RABL6, TEC, RAB25, VPS45, RB1,
RAB11A, ABI1, TJP2, ERBIN, SCAMP1, BLOC1S4, TAP1, PHLDA3, ARHGEF2, EIF2D, NF2, GNA11, SH3BP1, RHOC, SNX6, RBX1, TBC1D17, ARL1, VSNL1, APOL2, TJP1, EXOC6, SHD, USE1, DYNC1I2,
PPT1, ANXA4, HIP1, URGCP, VIPAS39, RHOT2, FLOT1, GOSR2, DYNC1H1, CAND1, MAPK1, SMC4, KIF11, MON2, COPG2, ITGB4, COPZ1, WDFY3, RAB3GAP2, IQGAP2, PITPNM1, RABL2A, GNB1, AP3D1, KRT78,
RAB11B, NAA15, NEK9, KIF2A, ARHGAP17, ZFYVE1, ATP6V1C2, LYN, SELENBP1, RAB17, MVP, PLEKHH1, RAC2, OSBP, RANBP17, FERMT1, KLC4, PHACTR4, STXBP3, SCYL1, EML4, SNX9, WASHC4, SDF4, GNAQ,
COG5, ATG5, ECSIT, STK39, SH3GLB2, ARF1, XPO7, SAR1B, AKR7A2, LAMP1, ARF6, BAZ1B, BNIP1, DNM1L, RRAS2, RAB18, RAB1A, HGS, RHEB, XPO4, RAB6A, GRB2, ARAP3, EIF2B4, GADD45GIP1,
CISD2, PPP1CB, WASHC5, CSNK2A2, CD9, MAPK14, EPS8L2, CLASP2, CD46, SRP68, PIK3R1, SNTB2, AP3S1, PLEC, MAPK3, VAMP8, G3BP1, RIF1, PRRC1, VPS51, GOLIM4, PIP, SNX12, HAUS1, CFL1,
MYL12B, HLA-B, LGR4, CDIPT, FIG4, KIF5B, RANGAP1, USH1C, LMO7, PYGM, EPB41L5, ANKFY1, TLN1, CALR, PACSIN2, CLCN7, DNM2, TMED10, DOCK1, GSK3B, PLXNB2, ROCK1, STX3, ILF3, ERGIC3,
COPE, CPNE3, VAPA, SGK3, SKP1, PRKAB1, ARHGAP8, RIPK1, CADPS2, USO1, FLNC, MYO1D, PRKCD, VPS35, MAPK7, CSNK1D, SRP54, VPS37B, FLNB, SYK, PITPNB, RAP1A, PLA2G4A, USP9X, GNAI2,
STAT1, PPP1R9B, GET3, NF1, MAP2K5, BLOC1S1, EXOC7, TXLNG, RAP2B, CDK5, OSBPL11, RAB19, CD44, PTPN6, EXOC2, ACOT11, ATP6V1H, DOCK5, RAB9A, VPS11, KHDRBS1, IRF9, STAT6, RABAC1, RINT1,
VAV2, RANBP1, SCFD2, COG4, CSE1L, NAAA, MAP2K3, STXBP2, NEU1, GDI2, RAB23, ELMO3, CLINT1, WASF2, NCAPG, KIF20B, TLN2, SCAMP3, PTP4A1, STARD7, CD81, PRAF2, RPRD1B, ARHGAP1, GALC,
VTI1A, MYL6B, BIN1, AP2B1, RAB5C, FNBP1L, DOCK6, SCP2, CPLX1, SSRP1, SEC61A1, VAC14, GNAI1, BLOC1S2, MOSPD2, PPP1CA, CLN5, PRKAG1, SEPTIN7, COG3, CCND1, ITGA2, CDK4, EPB41L2, STX4,
NAPG, GPRC5A, HLA-A, FLII, RHOG, GNAI3, DIAPH1, LGR5, ANXA1, BCCIP, MAPK8IP3, ABO, REPS1, LRRFIP1, ARF4, SRP72, ITGA6, ARFGEF2, CTNNB1, EXOC4, IFIT5, SEPTIN11, RACGAP1, CHMP4B, LRP10,
GRTP1, ANKRD11, UHRF1, ATG3, ARHGEF10L, ATP6V1A, SNX4, ERLIN2, ACTG1, TTI1, CLPB, PIN1, ACTN4, GOSR1, TSC1, VAMP3, STAM, ACTB, ATG7, PLEKHA7, DYNLRB1, RAB35, RHOF, WDFY1, ANXA5,
SIGMAR1, MX1, KIF4A, KIF1A, WASL, S100A9, SNAP29, GOLPH3, AP3B1, PITPNA, EPHB2, NAPA, CHP1, VPS52, RAC1, DNMBP, SHB, ARFRP1, NKIRAS2, TNFAIP8, DDX21, ARHGEF7, DYNC1LI2, ATP6V1G1, EXOC8,
ATM, ATP6V0C, CDC42, CDC5L, MSN, ANXA7, USP8, ACSF2, TOM1, SNX7, STX12, CAPZA1, RAB14, SEC22B, KLC2, SLC25A33, CUX1, VPS26A, RTN3, EIF2B2, WASHC3, ILKAP, SPECC1L, GOLPH3L, PPM1B,
RAB5B, ZWINT, HOOK1, RAB43, STX18, EPB41, SEPTIN9, PTPN9, SNX27, PPP2R1B, TMED1, PRKAR2A, DCTN3, TAOK3, CDC23, LGMN, ERGIC2, SEPTIN10, CDC42SE2, MYL12A, CNPY3, TSG101, VTA1, RAB1B, STX17,
EPHA2, TPD52, STAG1, TBC1D4, PDS5A, ASAH1, NAGLU, RSF1, DOP1B, TBC1D10B, SORBS1, AP1B1, MAD2L1, STX7, VPS39, VASP, ATP6V1C1, ARL8A, HNF4A, CKAP5, CLTC, NAP1L4, MAP2K2, SCARB2, MAPRE1,
KIF5A, LEMD3, TBC1D15, SNX2, SNX14, TRIM24, RALB, NIBAN2, PHB1, ARAP1, ATP6V1D, RAP1GDS1, RAB2A, GLYR1, TBC1D1, RAN, STAT3, ATP6V0D1, CCDC50, EGFR, YKT6, WASH2P, PPP4R3A
